# ATF4-CREB1 transcription factor complex (GO:1990589)

Organism: Homo sapiens
Source: miEAA, GO Annotations indirect mature

microRNAs (129):
hsa-miR-3924, hsa-let-7f-1-3p, hsa-miR-1183, hsa-miR-190a-3p, hsa-miR-1185-1-3p, hsa-miR-196b-5p, hsa-miR-578, hsa-miR-520c-3p, hsa-miR-6834-5p, hsa-miR-4666a-3p, hsa-miR-181b-5p, hsa-miR-5011-5p, hsa-miR-200b-3p, hsa-miR-664a-3p, hsa-miR-1224-5p, hsa-miR-4722-3p, hsa-miR-23a-5p, hsa-miR-4760-3p, hsa-miR-4438, hsa-miR-4643, hsa-miR-3145-5p, hsa-miR-4735-5p, hsa-miR-93-5p, hsa-let-7c-5p, hsa-miR-1283,
hsa-miR-204-5p, hsa-miR-4789-5p, hsa-miR-17-5p, hsa-miR-520b-3p, hsa-miR-205-5p, hsa-miR-7151-3p, hsa-miR-512-3p, hsa-miR-5194, hsa-miR-656-3p, hsa-miR-302e, hsa-miR-582-5p, hsa-miR-300, hsa-miR-1224-3p, hsa-miR-30d-5p, hsa-miR-215-5p, hsa-miR-106b-5p, hsa-miR-548e-5p, hsa-miR-4312, hsa-miR-6868-3p, hsa-miR-363-3p, hsa-miR-579-3p, hsa-miR-302b-3p, hsa-miR-9-5p, hsa-miR-203a-3p, hsa-miR-103a-3p,
hsa-miR-302c-3p, hsa-miR-520g-3p, hsa-miR-19b-3p, hsa-miR-1976, hsa-miR-520d-3p, hsa-miR-10b-5p, hsa-miR-3184-5p, hsa-miR-6504-3p, hsa-miR-423-5p, hsa-miR-3606-3p, hsa-miR-5696, hsa-miR-3169, hsa-miR-6734-5p, hsa-miR-106a-5p, hsa-miR-34b-5p, hsa-miR-520e-3p, hsa-miR-373-3p, hsa-miR-6807-5p, hsa-miR-6727-3p, hsa-miR-4252, hsa-miR-562, hsa-miR-214-3p, hsa-miR-526b-5p, hsa-miR-664b-3p, hsa-miR-20b-5p,
hsa-miR-8083, hsa-miR-519d-3p, hsa-miR-1914-3p, hsa-miR-6738-5p, hsa-miR-34b-3p, hsa-let-7f-2-3p, hsa-miR-5089-5p, hsa-miR-98-3p, hsa-miR-4759, hsa-miR-6506-5p, hsa-miR-1185-2-3p, hsa-miR-150-5p, hsa-miR-376a-5p, hsa-miR-4789-3p, hsa-miR-6747-3p, hsa-miR-4760-5p, hsa-miR-302a-3p, hsa-miR-513a-3p, hsa-miR-30b-5p, hsa-miR-567, hsa-miR-6835-3p, hsa-miR-520h, hsa-miR-433-3p, hsa-miR-3117-3p, hsa-miR-30e-5p,
hsa-miR-192-5p, hsa-miR-122-5p, hsa-miR-619-5p, hsa-miR-342-3p, hsa-miR-33b-5p, hsa-miR-513c-3p, hsa-miR-381-3p, hsa-miR-466, hsa-miR-297, hsa-miR-8061, hsa-miR-519d-5p, hsa-miR-520a-3p, hsa-miR-1226-5p, hsa-miR-576-5p, hsa-miR-4731-5p, hsa-let-7a-3p, hsa-miR-30c-5p, hsa-miR-526b-3p, hsa-miR-27b-3p, hsa-let-7b-3p, hsa-miR-1277-5p, hsa-miR-20a-5p, hsa-miR-1288-3p, hsa-miR-182-5p, hsa-miR-372-3p,
hsa-miR-30a-5p, hsa-miR-302d-3p, hsa-miR-4263, hsa-miR-5589-5p
